Organism: Homo sapiens
Source: miEAA, miRTarBase mature

microRNAs (22):
- hsa-miR-1208
- hsa-miR-1248
- hsa-miR-181b-2-3p
- hsa-miR-181b-3p
- hsa-miR-2116-5p
- hsa-miR-22-5p
- hsa-miR-3614-3p
- hsa-miR-4420
- hsa-miR-4499
- hsa-miR-4666a-5p
- hsa-miR-4677-5p
- hsa-miR-548u
- hsa-miR-610
- hsa-miR-627-3p
- hsa-miR-653-3p
- hsa-miR-653-5p
- hsa-miR-6760-3p
- hsa-miR-6857-3p
- hsa-miR-7109-3p
- hsa-miR-7161-5p
- hsa-miR-8064
- hsa-miR-8485

microRNA set: STYK1
